Organism: Mus musculus (genes given as human orthologs)
Source: Harmonizome dataset MPO Gene-Phenotype Associations
Set type: phenotype
Association: gene-phenotype associations from phenotyping studies of knockout mice
Measurement: association by various assays depending on phenotype

Genes (14):
ADAMTS1, ADCY6, AGT, AGTR1, AKR1B1, CLN3, CYP4A11, GUCA2B, HSD11B2, SCNN1G, SCTR, UPK2, VAV3, WNK4

Gene set: decreased urine potassium level
less than the normal amount of potassium in the urine (Mammalian Phenotype Ontology, MP_0005618)
Link: http://www.informatics.jax.org/searches/Phat.cgi?id=MP:0005618
